Transcription factor: CLOCK (clock circadian regulator)
Species: Homo sapiens
Database: DoRothEA
Confidence scale: A (highest, curated) to E (lowest, predicted from motifs or co-expression)

Confidence C, positive mode of regulation (52):
- ACOXL (acyl-CoA oxidase like)
- ATP9B (ATPase phospholipid transporting 9B)
- BHLHE40 (basic helix-loop-helix family member e40)
- BHLHE41 (basic helix-loop-helix family member e41)
- CDH22 (cadherin 22)
- CDH23 (cadherin related 23)
- CELSR1 (cadherin EGF LAG seven-pass G-type receptor 1)
- CFAP251 (cilia and flagella associated protein 251)
- CHCHD6 (coiled-coil-helix-coiled-coil-helix domain containing 6)
- CMIP (c-Maf inducing protein)
- COL6A1 (collagen type VI alpha 1 chain)
- CORO2B (coronin 2B)
- CREB5 (cAMP responsive element binding protein 5)
- CRY1 (cryptochrome circadian regulator 1)
- CRY2 (cryptochrome circadian regulator 2)
- DENND3 (DENN domain containing 3)
- DLGAP1 (DLG associated protein 1)
- DNAAF5 (dynein axonemal assembly factor 5)
- FAM91A1 (family with sequence similarity 91 member A1)
- GAS7 (growth arrest specific 7)
- GET4 (guided entry of tail-anchored proteins factor 4)
- GLI3 (GLI family zinc finger 3)
- INPP5A (inositol polyphosphate-5-phosphatase A)
- IQSEC1 (IQ motif and Sec7 domain ArfGEF 1)
- ITGB2 (integrin subunit beta 2)
- JCAD (junctional cadherin 5 associated)
- LARP1 (La ribonucleoprotein 1, translational regulator)
- MAGI1 (membrane associated guanylate kinase, WW and PDZ domain containing 1)
- MICAL2 (microtubule associated monooxygenase, calponin and LIM domain containing 2)
- NR1D2 (nuclear receptor subfamily 1 group D member 2)
- PCYT1A (phosphate cytidylyltransferase 1A, choline)
- PER1 (period circadian regulator 1)
- PER2 (period circadian regulator 2)
- PER3 (period circadian regulator 3)
- PKD1L1 (polycystin 1 like 1, transient receptor potential channel interacting)
- PPFIA1 (PPFI scaffold protein A1)
- PREX1 (phosphatidylinositol-3,4,5-trisphosphate dependent Rac exchange factor 1)
- PRKAG2 (protein kinase AMP-activated non-catalytic subunit gamma 2)
- PTK2 (protein tyrosine kinase 2)
- RBFOX1 (RNA binding fox-1 homolog 1)
- RGS12 (regulator of G protein signaling 12)
- RGS6 (regulator of G protein signaling 6)
- SEC14L1 (SEC14 like lipid binding 1)
- SIPA1L1 (signal induced proliferation associated 1 like 1)
- SMOC2 (SPARC related modular calcium binding 2)
- SPTBN4 (spectrin beta, non-erythrocytic 4)
- TIAM1 (TIAM Rac1 associated GEF 1)
- TNS1 (tensin 1)
- TNS3 (tensin 3)
- TRAPPC9 (trafficking protein particle complex subunit 9)
- ZDHHC14 (zDHHC palmitoyltransferase 14)
- ZNF331 (zinc finger protein 331)
